Transcription factor: WRKY18 (AT4G31800) (part 2 of 5)
Species: Arabidopsis thaliana
Database: AGRIS AtRegNet

DAP-seq targets, PMID 27203113, continued:
AT1G75640, AT1G75670, AT1G75710, AT1G75717, AT1G75720, AT1G75810, AT1G75870, AT1G75891, AT1G75900, AT1G76010, AT1G76070, AT1G76120, AT1G76140, AT1G76220, AT1G76270, AT1G76290, AT1G76350, AT1G76360, AT1G76370, AT1G76405, AT1G76440, AT1G76470, AT1G76510, AT1G76520, AT1G76530,
AT1G76570, AT1G76580, AT1G76590, AT1G76600, AT1G76610, AT1G76640, AT1G76660, AT1G76670, AT1G76740, AT1G76780, AT1G76820, AT1G76830, AT1G76840, AT1G76878, AT1G76892, AT1G76970, AT1G76994, AT1G77010, AT1G77030, AT1G77095, AT1G77122, AT1G77131, AT1G77138, AT1G77145, AT1G77170,
AT1G77200, AT1G77270, AT1G77290, AT1G77460, AT1G77500, AT1G77520, AT1G77530, AT1G77550, AT1G77570, AT1G77580, AT1G77600, AT1G77610, AT1G77640, AT1G77650, AT1G77655, AT1G77660, AT1G77730, AT1G77746, AT1G77750, AT1G77765, AT1G77770, AT1G77780, AT1G77790, AT1G77810, AT1G77820,
AT1G77890, AT1G77910, AT1G77930, AT1G77932, AT1G77992, AT1G78010, AT1G78060, AT1G78070, AT1G78110, AT1G78150, AT1G78172, AT1G78180, AT1G78190, AT1G78230, AT1G78250, AT1G78310, AT1G78330, AT1G78400, AT1G78410, AT1G78420, AT1G78530, AT1G78550, AT1G78640, AT1G78730, AT1G78750,
AT1G78780, AT1G78810, AT1G78830, AT1G78840, AT1G78850, AT1G78860, AT1G78865, AT1G78880, AT1G78882, AT1G78915, AT1G78922, AT1G78940, AT1G78990, AT1G78995, AT1G79030, AT1G79060, AT1G79100, AT1G79120, AT1G79130, AT1G79150, AT1G79160, AT1G79245, AT1G79529, AT1G79570, AT1G79600,
AT1G79620, AT1G79630, AT1G79720, AT1G79740, AT1G79870, AT1G79890, AT1G79910, AT1G79915, AT1G79950, AT1G80000, AT1G80020, AT1G80030, AT1G80060, AT1G80170, AT1G80200, AT1G80280, AT1G80320, AT1G80380, AT1G80400, AT1G80440, AT1G80450, AT1G80470, AT1G80520, AT1G80530, AT1G80570,
AT1G80610, AT1G80690, AT1G80810, AT1G80831, AT1G80930, AT2G01008, AT2G01023, AT2G01060, AT2G01130, AT2G01220, AT2G01250, AT2G01260, AT2G01275, AT2G01330, AT2G01410, AT2G01422, AT2G01440, AT2G01460, AT2G01510, AT2G01540, AT2G01560, AT2G01580, AT2G01680, AT2G01800, AT2G01818,
AT2G01820, AT2G01840, AT2G01990, AT2G02060, AT2G02103, AT2G02210, AT2G02330, AT2G02370, AT2G02410, AT2G02440, AT2G02498, AT2G02520, AT2G02550, AT2G02570, AT2G02610, AT2G02630, AT2G02650, AT2G02660, AT2G02680, AT2G02690, AT2G02730, AT2G02770, AT2G02795, AT2G02830, AT2G02835,
AT2G02870, AT2G02960, AT2G03000, AT2G03020, AT2G03100, AT2G03130, AT2G03200, AT2G03230, AT2G03240, AT2G03250, AT2G03330, AT2G03380, AT2G03390, AT2G03420, AT2G03470, AT2G03500, AT2G03510, AT2G03565, AT2G03580, AT2G03810, AT2G03821, AT2G03850, AT2G03900, AT2G03955, AT2G03980,
AT2G03990, AT2G04020, AT2G04033, AT2G04036, AT2G04042, AT2G04070, AT2G04100, AT2G04170, AT2G04220, AT2G04230, AT2G04235, AT2G04260, AT2G04300, AT2G04305, AT2G04378, AT2G04400, AT2G04490, AT2G04500, AT2G04515, AT2G04590, AT2G04680, AT2G04690, AT2G04740, AT2G04750, AT2G04790,
AT2G04850, AT2G04852, AT2G04860, AT2G04865, AT2G05025, AT2G05090, AT2G05133, AT2G05171, AT2G05280, AT2G05300, AT2G05320, AT2G05330, AT2G05340, AT2G05410, AT2G05420, AT2G05540, AT2G05647, AT2G05715, AT2G05752, AT2G05760, AT2G05790, AT2G05812, AT2G05830, AT2G05910, AT2G05960,
AT2G05970, AT2G05980, AT2G05995, AT2G06020, AT2G06025, AT2G06040, AT2G06180, AT2G06410, AT2G06500, AT2G06760, AT2G06770, AT2G06822, AT2G06830, AT2G06920, AT2G06980, AT2G06985, AT2G07020, AT2G07042, AT2G07100, AT2G07110, AT2G07150, AT2G07170, AT2G07180, AT2G07280, AT2G07420,
AT2G07483, AT2G07550, AT2G07620, AT2G07704, AT2G07716, AT2G07720, AT2G07740, AT2G07788, AT2G07791, AT2G08986, AT2G09795, AT2G09992, AT2G09994, AT2G10014, AT2G10330, AT2G10530, AT2G10550, AT2G10590, AT2G10610, AT2G10760, AT2G10931, AT2G10950, AT2G10975, AT2G10990, AT2G11140,
AT2G11150, AT2G11165, AT2G11180, AT2G11190, AT2G11210, AT2G11220, AT2G11240, AT2G11290, AT2G11320, AT2G11330, AT2G11345, AT2G11630, AT2G11640, AT2G11651, AT2G11820, AT2G11851, AT2G11880, AT2G11891, AT2G11910, AT2G11983, AT2G12340, AT2G12400, AT2G12490, AT2G12640, AT2G12945,
AT2G13116, AT2G13118, AT2G13125, AT2G13128, AT2G13146, AT2G13170, AT2G13190, AT2G13273, AT2G13274, AT2G13335, AT2G13350, AT2G13431, AT2G13440, AT2G13469, AT2G13550, AT2G13630, AT2G13640, AT2G13665, AT2G13690, AT2G13740, AT2G13830, AT2G13840, AT2G13910, AT2G13940, AT2G13975,
AT2G13990, AT2G14090, AT2G14095, AT2G14110, AT2G14115, AT2G14200, AT2G14206, AT2G14285, AT2G14290, AT2G14400, AT2G14410, AT2G14550, AT2G14570, AT2G14590, AT2G14605, AT2G14635, AT2G14690, AT2G14710, AT2G14760, AT2G14770, AT2G14810, AT2G14830, AT2G14840, AT2G14850, AT2G14870,
AT2G14878, AT2G14910, AT2G14980, AT2G15020, AT2G15025, AT2G15060, AT2G15170, AT2G15220, AT2G15260, AT2G15280, AT2G15292, AT2G15300, AT2G15325, AT2G15327, AT2G15340, AT2G15500, AT2G15555, AT2G15610, AT2G15630, AT2G15650, AT2G15690, AT2G15780, AT2G15800, AT2G15830, AT2G15840,
AT2G15860, AT2G15870, AT2G15910, AT2G16005, AT2G16010, AT2G16210, AT2G16220, AT2G16270, AT2G16365, AT2G16380, AT2G16510, AT2G16530, AT2G16535, AT2G16580, AT2G16592, AT2G16595, AT2G16660, AT2G16750, AT2G16760, AT2G16860, AT2G16895, AT2G16930, AT2G16940, AT2G16955, AT2G16990,
AT2G17000, AT2G17033, AT2G17036, AT2G17043, AT2G17050, AT2G17060, AT2G17064, AT2G17070, AT2G17080, AT2G17140, AT2G17160, AT2G17320, AT2G17340, AT2G17410, AT2G17490, AT2G17500, AT2G17525, AT2G17540, AT2G17580, AT2G17590, AT2G17695, AT2G17723, AT2G17740, AT2G17760, AT2G17930,
AT2G17940, AT2G17970, AT2G18010, AT2G18042, AT2G18070, AT2G18100, AT2G18115, AT2G18140, AT2G18150, AT2G18162, AT2G18200, AT2G18240, AT2G18245, AT2G18420, AT2G18480, AT2G18540, AT2G18560, AT2G18570, AT2G18590, AT2G18680, AT2G18690, AT2G18740, AT2G18810, AT2G18820, AT2G18830,
AT2G18910, AT2G18970, AT2G19010, AT2G19090, AT2G19130, AT2G19160, AT2G19210, AT2G19220, AT2G19240, AT2G19250, AT2G19260, AT2G19385, AT2G19390, AT2G19410, AT2G19440, AT2G19530, AT2G19550, AT2G19610, AT2G19630, AT2G19730, AT2G19755, AT2G19796, AT2G19802, AT2G19870, AT2G19880,
AT2G19910, AT2G19930, AT2G20010, AT2G20030, AT2G20050, AT2G20070, AT2G20080, AT2G20230, AT2G20280, AT2G20298, AT2G20330, AT2G20350, AT2G20410, AT2G20465, AT2G20495, AT2G20500, AT2G20550, AT2G20555, AT2G20562, AT2G20590, AT2G20635, AT2G20720, AT2G20724, AT2G20780, AT2G20790,
AT2G20805, AT2G20835, AT2G20870, AT2G20921, AT2G20940, AT2G20950, AT2G21010, AT2G21040, AT2G21110, AT2G21120, AT2G21210, AT2G21220, AT2G21230, AT2G21237, AT2G21340, AT2G21350, AT2G21360, AT2G21380, AT2G21385, AT2G21390, AT2G21420, AT2G21430, AT2G21480, AT2G21510, AT2G21520,
AT2G21530, AT2G21550, AT2G21560, AT2G21680, AT2G21690, AT2G21780, AT2G21820, AT2G21830, AT2G21840, AT2G21850, AT2G21905, AT2G21990, AT2G22060, AT2G22122, AT2G22180, AT2G22220, AT2G22335, AT2G22340, AT2G22345, AT2G22420, AT2G22510, AT2G22520, AT2G22530, AT2G22610, AT2G22620,
AT2G22650, AT2G22660, AT2G22710, AT2G22720, AT2G22730, AT2G22750, AT2G22760, AT2G22790, AT2G22795, AT2G22802, AT2G22900, AT2G22930, AT2G22960, AT2G23060, AT2G23067, AT2G23093, AT2G23100, AT2G23160, AT2G23171, AT2G23200, AT2G23210, AT2G23230, AT2G23270, AT2G23300, AT2G23321,
AT2G23330, AT2G23360, AT2G23450, AT2G23520, AT2G23530, AT2G23700, AT2G23710, AT2G23830, AT2G23870, AT2G23890, AT2G23910, AT2G23950, AT2G24040, AT2G24130, AT2G24140, AT2G24160, AT2G24165, AT2G24170, AT2G24240, AT2G24250, AT2G24255, AT2G24280, AT2G24285, AT2G24300, AT2G24330,
AT2G24340, AT2G24370, AT2G24395, AT2G24480, AT2G24510, AT2G24530, AT2G24550, AT2G24560, AT2G24580, AT2G24600, AT2G24620, AT2G24645, AT2G24693, AT2G24700, AT2G24750, AT2G24760, AT2G24830, AT2G24860, AT2G25070, AT2G25150, AT2G25169, AT2G25200, AT2G25220, AT2G25260, AT2G25300,
AT2G25305, AT2G25355, AT2G25380, AT2G25409, AT2G25420, AT2G25430, AT2G25450, AT2G25460, AT2G25480, AT2G25482, AT2G25500, AT2G25520, AT2G25565, AT2G25590, AT2G25625, AT2G25720, AT2G25790, AT2G25830, AT2G25910, AT2G25964, AT2G26030, AT2G26050, AT2G26100, AT2G26130, AT2G26190,
AT2G26200, AT2G26240, AT2G26267, AT2G26270, AT2G26380, AT2G26390, AT2G26450, AT2G26455, AT2G26470, AT2G26511, AT2G26610, AT2G26680, AT2G26690, AT2G26695, AT2G26720, AT2G26730, AT2G26780, AT2G26790, AT2G26800, AT2G26810, AT2G26840, AT2G26850, AT2G26860, AT2G26920, AT2G26940,
AT2G26970, AT2G27060, AT2G27080, AT2G27090, AT2G27130, AT2G27160, AT2G27229, AT2G27315, AT2G27320, AT2G27330, AT2G27340, AT2G27410, AT2G27420, AT2G27540, AT2G27580, AT2G27590, AT2G27610, AT2G27630, AT2G27650, AT2G27660, AT2G27680, AT2G27720, AT2G27770, AT2G27830, AT2G27870,
AT2G27900, AT2G27936, AT2G27940, AT2G27950, AT2G27980, AT2G28060, AT2G28080, AT2G28090, AT2G28120, AT2G28130, AT2G28200, AT2G28270, AT2G28280, AT2G28310, AT2G28315, AT2G28390, AT2G28400, AT2G28440, AT2G28450, AT2G28460, AT2G28480, AT2G28507, AT2G28540, AT2G28570, AT2G28590,
AT2G28605, AT2G28690, AT2G28710, AT2G28720, AT2G28750, AT2G28755, AT2G28770, AT2G28790, AT2G28810, AT2G28870, AT2G28920, AT2G28940, AT2G28970, AT2G28990, AT2G29000, AT2G29010, AT2G29030, AT2G29065, AT2G29150, AT2G29220, AT2G29250, AT2G29270, AT2G29310, AT2G29340, AT2G29510,
AT2G29520, AT2G29610, AT2G29620, AT2G29628, AT2G29790, AT2G29810, AT2G29970, AT2G29995, AT2G30000, AT2G30020, AT2G30060, AT2G30100, AT2G30120, AT2G30150, AT2G30190, AT2G30220, AT2G30230, AT2G30300, AT2G30350, AT2G30430, AT2G30480, AT2G30505, AT2G30560, AT2G30600, AT2G30620,
AT2G30630, AT2G30660, AT2G30700, AT2G30710, AT2G30766, AT2G30780, AT2G30820, AT2G30930, AT2G30984, AT2G31010, AT2G31035, AT2G31050, AT2G31090, AT2G31100, AT2G31130, AT2G31141, AT2G31210, AT2G31240, AT2G31290, AT2G31345, AT2G31370, AT2G31390, AT2G31420, AT2G31425, AT2G31432,
AT2G31440, AT2G31460, AT2G31480, AT2G31560, AT2G31600, AT2G31625, AT2G31670, AT2G31725, AT2G31730, AT2G31790, AT2G31800, AT2G31810, AT2G31820, AT2G31860, AT2G31902, AT2G31920, AT2G31940, AT2G31985, AT2G32000, AT2G32030, AT2G32090, AT2G32110, AT2G32130, AT2G32140, AT2G32170,
AT2G32179, AT2G32220, AT2G32235, AT2G32291, AT2G32295, AT2G32315, AT2G32320, AT2G32340, AT2G32350, AT2G32360, AT2G32380, AT2G32415, AT2G32430, AT2G32450, AT2G32470, AT2G32487, AT2G32560, AT2G32580, AT2G32630, AT2G32710, AT2G32750, AT2G32870, AT2G32910, AT2G33010, AT2G33140,
AT2G33160, AT2G33170, AT2G33200, AT2G33255, AT2G33350, AT2G33360, AT2G33370, AT2G33390, AT2G33410, AT2G33420, AT2G33509, AT2G33550, AT2G33585, AT2G33640, AT2G33680, AT2G33710, AT2G33760, AT2G33780, AT2G33793, AT2G33845, AT2G33847, AT2G33850, AT2G33855, AT2G33890, AT2G33900,
AT2G33930, AT2G33950, AT2G33970, AT2G34010, AT2G34040, AT2G34060, AT2G34170, AT2G34185, AT2G34186, AT2G34190, AT2G34200, AT2G34230, AT2G34240, AT2G34250, AT2G34300, AT2G34315, AT2G34330, AT2G34357, AT2G34360, AT2G34380, AT2G34510, AT2G34670, AT2G34700, AT2G34730, AT2G34740,
AT2G34810, AT2G34820, AT2G34835, AT2G34930, AT2G34950, AT2G34990, AT2G35030, AT2G35050, AT2G35120, AT2G35155, AT2G35208, AT2G35215, AT2G35250, AT2G35345, AT2G35360, AT2G35380, AT2G35410, AT2G35470, AT2G35570, AT2G35590, AT2G35605, AT2G35613, AT2G35640, AT2G35658, AT2G35680,
AT2G35730, AT2G35742, AT2G35795, AT2G35820, AT2G35859, AT2G35880, AT2G35910, AT2G35945, AT2G36040, AT2G36053, AT2G36170, AT2G36180, AT2G36210, AT2G36220, AT2G36280, AT2G36330, AT2G36370, AT2G36410, AT2G36430, AT2G36440, AT2G36470, AT2G36480, AT2G36520, AT2G36550, AT2G36630,
AT2G36632, AT2G36650, AT2G36680, AT2G36690, AT2G36720, AT2G36810, AT2G36835, AT2G36854, AT2G36860, AT2G36895, AT2G36916, AT2G36930, AT2G36950, AT2G36970, AT2G37070, AT2G37140, AT2G37160, AT2G37200, AT2G37220, AT2G37290, AT2G37320, AT2G37400, AT2G37420, AT2G37435, AT2G37440,
AT2G37520, AT2G37540, AT2G37600, AT2G37650, AT2G37670, AT2G37690, AT2G37700, AT2G37730, AT2G37750, AT2G37780, AT2G37800, AT2G37810, AT2G37820, AT2G37830, AT2G37880, AT2G37975, AT2G37980, AT2G37990, AT2G38010, AT2G38070, AT2G38090, AT2G38100, AT2G38152, AT2G38160, AT2G38240,
AT2G38250, AT2G38255, AT2G38260, AT2G38300, AT2G38350, AT2G38365, AT2G38430, AT2G38550, AT2G38600, AT2G38630, AT2G38660, AT2G38780, AT2G38790, AT2G38800, AT2G38823, AT2G38840, AT2G38870, AT2G38890, AT2G38900, AT2G38920, AT2G38950, AT2G38970, AT2G39040, AT2G39130, AT2G39160,
AT2G39170, AT2G39210, AT2G39260, AT2G39270, AT2G39300, AT2G39400, AT2G39410, AT2G39415, AT2G39420, AT2G39430, AT2G39445, AT2G39490, AT2G39540, AT2G39580, AT2G39610, AT2G39620, AT2G39640, AT2G39650, AT2G39670, AT2G39710, AT2G39805, AT2G39850, AT2G39851, AT2G39870, AT2G39910,
AT2G39920, AT2G39950, AT2G39980, AT2G40008, AT2G40020, AT2G40050, AT2G40070, AT2G40085, AT2G40113, AT2G40130, AT2G40200, AT2G40205, AT2G40230, AT2G40260, AT2G40270, AT2G40360, AT2G40400, AT2G40440, AT2G40520, AT2G40560, AT2G40600, AT2G40720, AT2G40745, AT2G40760, AT2G40765,
AT2G40910, AT2G40920, AT2G40925, AT2G40955, AT2G41000, AT2G41020, AT2G41050, AT2G41060, AT2G41080, AT2G41090, AT2G41120, AT2G41130, AT2G41160, AT2G41170, AT2G41178, AT2G41225, AT2G41342, AT2G41360, AT2G41380, AT2G41445, AT2G41470, AT2G41550, AT2G41610, AT2G41620, AT2G41640,
AT2G41650, AT2G41670, AT2G41730, AT2G41760, AT2G41780, AT2G41790, AT2G41810, AT2G41820, AT2G41830, AT2G41835, AT2G41890, AT2G41910, AT2G41945, AT2G41950, AT2G41970, AT2G41990, AT2G42005, AT2G42020, AT2G42060, AT2G42100, AT2G42110, AT2G42140, AT2G42240, AT2G42270, AT2G42290,
AT2G42310, AT2G42320, AT2G42370, AT2G42395, AT2G42460, AT2G42480, AT2G42490, AT2G42510, AT2G42520, AT2G42650, AT2G42660, AT2G42670, AT2G42690, AT2G42730, AT2G42750, AT2G42760, AT2G42770, AT2G42835, AT2G42860, AT2G42900, AT2G42950, AT2G42955, AT2G42980, AT2G43110, AT2G43120,
AT2G43140, AT2G43150, AT2G43180, AT2G43210, AT2G43230, AT2G43235, AT2G43250, AT2G43270, AT2G43310, AT2G43390, AT2G43480, AT2G43490, AT2G43590, AT2G43610, AT2G43620, AT2G43630, AT2G43660, AT2G43690, AT2G43700, AT2G43740, AT2G43795, AT2G43800, AT2G43850, AT2G43880, AT2G43890,
AT2G43932, AT2G43960, AT2G44010, AT2G44030, AT2G44060, AT2G44070, AT2G44130, AT2G44198, AT2G44200, AT2G44260, AT2G44340, AT2G44360, AT2G44380, AT2G44390, AT2G44430, AT2G44525, AT2G44580, AT2G44581, AT2G44600, AT2G44640, AT2G44670, AT2G44770, AT2G44780, AT2G44798, AT2G44800,
AT2G44820, AT2G44830, AT2G44920, AT2G44930, AT2G44940, AT2G45010, AT2G45020, AT2G45030, AT2G45040, AT2G45060, AT2G45120, AT2G45220, AT2G45290, AT2G45340, AT2G45360, AT2G45434, AT2G45530, AT2G45540, AT2G45610, AT2G45630, AT2G45670, AT2G45695, AT2G45700, AT2G45710, AT2G45750,
AT2G45820, AT2G45840, AT2G45850, AT2G45910, AT2G45920, AT2G45930, AT2G46000, AT2G46100, AT2G46150, AT2G46160, AT2G46170, AT2G46320, AT2G46360, AT2G46375, AT2G46380, AT2G46455, AT2G46493, AT2G46494, AT2G46495, AT2G46535, AT2G46550, AT2G46560, AT2G46567, AT2G46620, AT2G46630,
AT2G46640, AT2G46662, AT2G46690, AT2G46730, AT2G46735, AT2G46780, AT2G46915, AT2G46930, AT2G46940, AT2G47120, AT2G47150, AT2G47200, AT2G47250, AT2G47320, AT2G47360, AT2G47370, AT2G47390, AT2G47540, AT2G47550, AT2G47630, AT2G47640, AT2G47680, AT2G47720, AT2G47740, AT2G47820,
AT2G47830, AT2G47890, AT2G47895, AT2G47950, AT2G47960, AT2G48000, AT2G48030, AT2G48060, AT2G48090, AT2G48160, AT3G01060, AT3G01142, AT3G01170, AT3G01175, AT3G01185, AT3G01230, AT3G01300, AT3G01311, AT3G01326, AT3G01327, AT3G01331, AT3G01345, AT3G01472, AT3G01490, AT3G01513,
AT3G01570, AT3G01580, AT3G01620, AT3G01720, AT3G01740, AT3G01760, AT3G01800, AT3G01810, AT3G01830, AT3G01880, AT3G01890, AT3G01930, AT3G01960, AT3G02010, AT3G02060, AT3G02065, AT3G02100, AT3G02250, AT3G02330, AT3G02360, AT3G02370, AT3G02420, AT3G02430, AT3G02480, AT3G02530,
AT3G02590, AT3G02610, AT3G02630, AT3G02640, AT3G02700, AT3G02760, AT3G02770, AT3G02790, AT3G02840, AT3G02890, AT3G02900, AT3G02960, AT3G03000, AT3G03070, AT3G03130, AT3G03240, AT3G03290, AT3G03341, AT3G03370, AT3G03405, AT3G03510, AT3G03560, AT3G03590, AT3G03610, AT3G03670,
AT3G03680, AT3G03790, AT3G03826, AT3G03828, AT3G03845, AT3G03847, AT3G03852, AT3G03855, AT3G03870, AT3G03920, AT3G03930, AT3G03990, AT3G04000, AT3G04010, AT3G04050, AT3G04140, AT3G04181, AT3G04200, AT3G04220, AT3G04250, AT3G04300, AT3G04320, AT3G04330, AT3G04350, AT3G04360,
AT3G04410, AT3G04470, AT3G04480, AT3G04500, AT3G04560, AT3G04590, AT3G04600, AT3G04660, AT3G04700, AT3G04721, AT3G04732, AT3G04750, AT3G04760, AT3G04820, AT3G04854, AT3G04860, AT3G04900, AT3G04920, AT3G04960, AT3G04970, AT3G04980, AT3G04990, AT3G05000, AT3G05050, AT3G05150,
AT3G05155, AT3G05160, AT3G05170, AT3G05193, AT3G05220, AT3G05230, AT3G05260, AT3G05300, AT3G05340, AT3G05350, AT3G05390, AT3G05425, AT3G05430, AT3G05450, AT3G05500, AT3G05545, AT3G05550, AT3G05570, AT3G05610, AT3G05625, AT3G05675, AT3G05685, AT3G05755, AT3G05860, AT3G05910,
AT3G05920, AT3G05950, AT3G05980, AT3G06000, AT3G06019, AT3G06040, AT3G06070, AT3G06130, AT3G06150, AT3G06170, AT3G06180, AT3G06210, AT3G06240, AT3G06280, AT3G06310, AT3G06410, AT3G06433, AT3G06440, AT3G06470, AT3G06520, AT3G06530, AT3G06570, AT3G06610, AT3G06620, AT3G06630,
AT3G06665, AT3G06670, AT3G06750, AT3G06890, AT3G06950, AT3G06962, AT3G07010, AT3G07025, AT3G07030, AT3G07070, AT3G07080, AT3G07140, AT3G07180, AT3G07190, AT3G07195, AT3G07200, AT3G07215, AT3G07230, AT3G07250, AT3G07260, AT3G07273, AT3G07274, AT3G07310, AT3G07320, AT3G07340,
AT3G07425, AT3G07440, AT3G07450, AT3G07460, AT3G07500, AT3G07510, AT3G07522, AT3G07540, AT3G07550, AT3G07565, AT3G07568, AT3G07570, AT3G07580, AT3G07600, AT3G07660, AT3G07670, AT3G07700, AT3G07720, AT3G07820, AT3G07900, AT3G07930, AT3G07940, AT3G08030, AT3G08490, AT3G08505,
AT3G08520, AT3G08530, AT3G08570, AT3G08610, AT3G08630, AT3G08636, AT3G08640, AT3G08750, AT3G08762, AT3G08840, AT3G08870, AT3G08980, AT3G09000, AT3G09030, AT3G09032, AT3G09035, AT3G09040, AT3G09050, AT3G09060, AT3G09080, AT3G09085, AT3G09100, AT3G09110, AT3G09120, AT3G09250,
AT3G09280, AT3G09310, AT3G09320, AT3G09385, AT3G09405, AT3G09410, AT3G09440, AT3G09470, AT3G09505, AT3G09510, AT3G09570, AT3G09580, AT3G09720, AT3G09735, AT3G09750, AT3G09830, AT3G09850, AT3G09863, AT3G09890, AT3G09925, AT3G09930, AT3G09960, AT3G09990, AT3G10015, AT3G10020,
AT3G10040, AT3G10060, AT3G10080, AT3G10090, AT3G10185, AT3G10250, AT3G10260, AT3G10300, AT3G10310, AT3G10330, AT3G10350, AT3G10430, AT3G10460, AT3G10470, AT3G10540, AT3G10585, AT3G10610, AT3G10680, AT3G10720, AT3G10750, AT3G10760, AT3G10780, AT3G10820, AT3G10840, AT3G10910,
AT3G10912, AT3G10930, AT3G10950, AT3G10986, AT3G11180, AT3G11210, AT3G11250, AT3G11300, AT3G11310, AT3G11320, AT3G11390, AT3G11402, AT3G11420, AT3G11450, AT3G11460, AT3G11470, AT3G11490, AT3G11510, AT3G11560, AT3G11580, AT3G11590, AT3G11640, AT3G11740, AT3G11760, AT3G11810,
AT3G11830, AT3G11860, AT3G11870, AT3G11930, AT3G11960, AT3G11964, AT3G12030, AT3G12040, AT3G12100, AT3G12143, AT3G12150, AT3G12170, AT3G12260, AT3G12340, AT3G12345, AT3G12390, AT3G12420, AT3G12460, AT3G12470, AT3G12502, AT3G12540, AT3G12620, AT3G12650, AT3G12710, AT3G12835,
AT3G12850, AT3G12870, AT3G12900, AT3G12910, AT3G12915, AT3G12930, AT3G12940, AT3G12950, AT3G12955, AT3G12965, AT3G12970, AT3G12981, AT3G13000, AT3G13010, AT3G13030, AT3G13040, AT3G13061, AT3G13070, AT3G13120, AT3G13140, AT3G13160, AT3G13175, AT3G13227, AT3G13228, AT3G13250,
AT3G13260, AT3G13280, AT3G13310, AT3G13340, AT3G13370, AT3G13403, AT3G13432, AT3G13433, AT3G13437, AT3G13480, AT3G13500, AT3G13525, AT3G13560, AT3G13580, AT3G13590, AT3G13594, AT3G13600, AT3G13610, AT3G13630, AT3G13650, AT3G13662, AT3G13672, AT3G13700, AT3G13770, AT3G13800,
AT3G13820, AT3G13857, AT3G13880, AT3G13900, AT3G13930, AT3G13950, AT3G13965, AT3G13980, AT3G13990, AT3G14030, AT3G14067, AT3G14075, AT3G14100, AT3G14140, AT3G14160, AT3G14170, AT3G14172, AT3G14240, AT3G14280, AT3G14320, AT3G14340, AT3G14360, AT3G14380, AT3G14395, AT3G14431,
AT3G14452, AT3G14460, AT3G14470, AT3G14517, AT3G14580, AT3G14740, AT3G14800, AT3G14830, AT3G14840, AT3G14880, AT3G14910, AT3G14970, AT3G15040, AT3G15090, AT3G15110, AT3G15111, AT3G15115, AT3G15120, AT3G15130, AT3G15140, AT3G15160, AT3G15200, AT3G15240, AT3G15250, AT3G15251,
AT3G15310, AT3G15357, AT3G15358, AT3G15380, AT3G15410, AT3G15420, AT3G15440, AT3G15460, AT3G15480, AT3G15518, AT3G15548, AT3G15590, AT3G15604, AT3G15610, AT3G15640, AT3G15690, AT3G15700, AT3G15710, AT3G15760, AT3G15800, AT3G15810, AT3G15900, AT3G15910, AT3G15930, AT3G15940,
AT3G15960, AT3G16060, AT3G16070, AT3G16175, AT3G16180, AT3G16190, AT3G16280, AT3G16300, AT3G16330, AT3G16370, AT3G16510, AT3G16530, AT3G16552, AT3G16555, AT3G16560, AT3G16565, AT3G16600, AT3G16660, AT3G16700, AT3G16740, AT3G16750, AT3G16840, AT3G16850, AT3G16900, AT3G16940,
AT3G16990, AT3G17020, AT3G17030, AT3G17080, AT3G17090, AT3G17110, AT3G17120, AT3G17140, AT3G17150, AT3G17152, AT3G17160, AT3G17225, AT3G17261, AT3G17265, AT3G17270, AT3G17340, AT3G17350, AT3G17365, AT3G17380, AT3G17400, AT3G17410, AT3G17460, AT3G17500, AT3G17520, AT3G17560,
AT3G17620, AT3G17740, AT3G17750, AT3G17780, AT3G17845, AT3G17850, AT3G17920, AT3G18050, AT3G18150, AT3G18170, AT3G18180, AT3G18210, AT3G18235, AT3G18250, AT3G18291, AT3G18310, AT3G18450, AT3G18460, AT3G18510, AT3G18530, AT3G18560, AT3G18580, AT3G18600, AT3G18620, AT3G18720,
AT3G18760, AT3G18773, AT3G18779, AT3G18790, AT3G18800, AT3G18840, AT3G18870, AT3G18940, AT3G18950, AT3G19000, AT3G19010, AT3G19020, AT3G19025, AT3G19055, AT3G19085, AT3G19100, AT3G19230, AT3G19250, AT3G19274, AT3G19300, AT3G19320, AT3G19340, AT3G19360, AT3G19390, AT3G19400,
AT3G19430, AT3G19440, AT3G19508, AT3G19530, AT3G19540, AT3G19550, AT3G19595, AT3G19615, AT3G19663, AT3G19680, AT3G19740, AT3G19780, AT3G19800, AT3G19810, AT3G19850, AT3G19870, AT3G19880, AT3G19890, AT3G19900, AT3G19940, AT3G19950, AT3G20010, AT3G20015, AT3G20150, AT3G20155,
AT3G20160, AT3G20240, AT3G20260, AT3G20270, AT3G20340, AT3G20350, AT3G20360, AT3G20380, AT3G20430, AT3G20460, AT3G20510, AT3G20530, AT3G20541, AT3G20590, AT3G20610, AT3G20620, AT3G20640, AT3G20650, AT3G20710, AT3G20720, AT3G20730, AT3G20760, AT3G20890, AT3G20975, AT3G20978,
AT3G20980, AT3G20990, AT3G21030, AT3G21080, AT3G21100, AT3G21130, AT3G21210, AT3G21290, AT3G21295, AT3G21300, AT3G21310, AT3G21320, AT3G21340, AT3G21380, AT3G21470, AT3G21480, AT3G21530, AT3G21540, AT3G21600, AT3G21650, AT3G21660, AT3G21770, AT3G21781, AT3G21810, AT3G21940,
AT3G21965, AT3G21980, AT3G21985, AT3G22030, AT3G22060, AT3G22070, AT3G22160, AT3G22250, AT3G22260, AT3G22275, AT3G22350, AT3G22410, AT3G22415, AT3G22430, AT3G22510, AT3G22520, AT3G22540, AT3G22560, AT3G22580, AT3G22600, AT3G22720, AT3G22750, AT3G22845, AT3G22870, AT3G22920,
AT3G22961, AT3G22968, AT3G22970, AT3G23080, AT3G23160, AT3G23171, AT3G23175, AT3G23200, AT3G23260, AT3G23270, AT3G23350, AT3G23420, AT3G23480, AT3G23550, AT3G23570, AT3G23600, AT3G23620, AT3G23690, AT3G23760, AT3G23840, AT3G23860, AT3G23880, AT3G23900, AT3G23930, AT3G23940,
AT3G23950, AT3G23970, AT3G24005, AT3G24065, AT3G24080, AT3G24100, AT3G24150, AT3G24190, AT3G24200, AT3G24230, AT3G24332, AT3G24390, AT3G24420, AT3G24450, AT3G24460, AT3G24480, AT3G24490, AT3G24510, AT3G24518, AT3G24530, AT3G24570, AT3G24600, AT3G24610, AT3G24640, AT3G24670,
AT3G24700, AT3G24710, AT3G24750, AT3G24780, AT3G24860, AT3G25014, AT3G25030, AT3G25060, AT3G25080, AT3G25120, AT3G25130, AT3G25182, AT3G25200, AT3G25210, AT3G25233, AT3G25240, AT3G25260, AT3G25290, AT3G25400, AT3G25430, AT3G25485, AT3G25490, AT3G25510, AT3G25570, AT3G25572,
AT3G25597, AT3G25600, AT3G25610, AT3G25640, AT3G25680, AT3G25720, AT3G25840, AT3G25870, AT3G25880, AT3G25950, AT3G25990, AT3G26000, AT3G26010, AT3G26070, AT3G26080, AT3G26100, AT3G26110, AT3G26115, AT3G26130, AT3G26140, AT3G26235, AT3G26240, AT3G26360, AT3G26380, AT3G26430,
AT3G26440, AT3G26445, AT3G26470, AT3G26480, AT3G26490, AT3G26510, AT3G26550, AT3G26605, AT3G26610, AT3G26670, AT3G26700, AT3G26720, AT3G26742, AT3G26747, AT3G26770, AT3G26850, AT3G26880, AT3G26890, AT3G26910, AT3G26930, AT3G26934, AT3G26950, AT3G26960, AT3G26990, AT3G27027,
AT3G27090, AT3G27110, AT3G27120, AT3G27150, AT3G27220, AT3G27250, AT3G27283, AT3G27320, AT3G27321, AT3G27327, AT3G27350, AT3G27360, AT3G27390, AT3G27400, AT3G27416, AT3G27470, AT3G27473, AT3G27480, AT3G27520, AT3G27540, AT3G27570, AT3G27610, AT3G27640, AT3G27700, AT3G27770,
AT3G27845, AT3G27870, AT3G27880, AT3G27910, AT3G27950, AT3G27990, AT3G27997, AT3G28020, AT3G28040, AT3G28140, AT3G28155, AT3G28157, AT3G28160, AT3G28190, AT3G28270, AT3G28295, AT3G28310, AT3G28315, AT3G28350, AT3G28420, AT3G28430, AT3G28450, AT3G28480, AT3G28510, AT3G28580,
AT3G28611, AT3G28650, AT3G28695, AT3G28705, AT3G28770, AT3G28790, AT3G28830, AT3G28840, AT3G28850, AT3G28880, AT3G28940, AT3G28950, AT3G29000, AT3G29033, AT3G29034, AT3G29060, AT3G29075, AT3G29105, AT3G29110, AT3G29120, AT3G29140, AT3G29150, AT3G29152, AT3G29153, AT3G29156,
AT3G29170, AT3G29180, AT3G29185, AT3G29220, AT3G29240, AT3G29330, AT3G29340, AT3G29515, AT3G29560, AT3G29578, AT3G29636, AT3G29644, AT3G29650, AT3G29680, AT3G29690, AT3G29725, AT3G29750, AT3G29755, AT3G29760, AT3G29768, AT3G29771, AT3G29773, AT3G29776, AT3G29777, AT3G29785
